Compound: LOPERAMIDE
Species: Homo sapiens
Database: DGIdb

Targets (11):
- AR (androgen receptor): DTC
- CYP2D6 (cytochrome P450 family 2 subfamily D member 6 (gene/pseudogene)): DTC
- CYP3A4 (cytochrome P450 family 3 subfamily A member 4): DTC
- IDH1 (isocitrate dehydrogenase (NADP(+)) 1): DTC
- KCNH2 (potassium voltage-gated channel subfamily H member 2): DTC
- MTOR (mechanistic target of rapamycin kinase): DTC
- OPRD1 (opioid receptor delta 1): TTD
- OPRM1 (opioid receptor mu 1): agonist; ChEMBL, GuideToPharmacology, TEND, TdgClinicalTrial
- TEK (TEK receptor tyrosine kinase): DTC
- TP53 (tumor protein p53): DTC
- TSHR (thyroid stimulating hormone receptor): DTC
